Transcription factor: IRX3 (iroquois homeobox 3)
Species: Homo sapiens
Database: ChEA3 tissue library, lung
Content: genes co-expressed with the factor in samples of this tissue

Co-expressed genes (300):
IRX5 SFTA3 TMEM125 SELENBP1 C1orf116 AXIN2 NKX2-1 GPD1L SFTPD CACNA2D2 CEBPA NAPSA SLC34A2 MUC1 CTSH SUSD2 ESRP2 HLF NPC2 IRX2 CXCL17 BCAM MMP28 MTARC2 TEF
PPP1R13B SACK1E ABCA3 LGI3 AQP3 DUOX1 TMPRSS2 IFT140 HSD17B6 RHOBTB2 PLA2G4F PPP2R5A PARM1 TMEM63B CRTAC1 DHCR24 SLC15A2 RASGRF1 SCNN1B RAB17 CDS1 ATP2C2 LAMP3 CNKSR1 CIRBP
TMT1A UNC13B ANKRD65 ADGRF5 AHCYL2 CDC50B KCNS3 SFTA2 CYB561 CPAMD8 C4BPA EPHX1 TMEM163 FHDC1 B3GNT8 FOLR1 MYH14 UBL3 SFTPA1 VWA1 SDC4 MKNK2 SNX30 BAIAP2 CTDSP1
ARAP1 ZBTB4 LMTK1 GRAMD2A CYB5A SLC22A31 APLP2 AQP4 ATP8A1 ELAPOR2 SFTPA2 CGNL1 CASZ1 HSD17B4 WDTC1 PEBP4 NPNT DRAM1 AC007325.2 CBX7 TLE2 RNASE1 SFTPC C2 TNS2
ZNF204P CYP4X1 PRKCZ SELENOP MEGF6 PRDM16 MAOA ARHGEF2 IRX2-DT TRIM8 PRR15L SLC39A8 PTPRU LPCAT1 TOM1L2 ARRB1 WIF1 LRIG1 DUOXA1 DAB2IP TSPAN13 CYP2B7P NPR1 TSPAN12 PDZD2
STAT6 MFSD2A DNAJB2 BICDL2 DTX4 NEBL PLXNA2 RNF145 SLPI LRRK2 PBX2 SOD3 SCNN1A RGL3 ARSD WFDC2 KNDC1 GNAQ RPS6KA2 MAP3K6 ITGB6 CRY2 CALCOCO1 PACSIN2 RAB11FIP1
TPPP ZBTB42 CTSO TNS1 FOXA2 SFTPB FBXW4 C3 BCL2L2 FAAH VWA2 FHOD1 ATP11A PLXNB1 CTDSP2 FOXO4 MUC15 GSAP CLDN18 ACADL CEBPD HSD17B11 SECISBP2L C4A WNT3A
ALOX15B PRODH ANOS1 GPC4 TDRD10 SORCS2 WWC3 SNX1 RXRA TPPP3 RORC SCTR RAPGEF3 ST3GAL5 PI4K2B ALAD TCEA3 NEDD4L CLIC6 ALS2CL ATOH8 AQP1 PIGR HDAC7 SORT1
ID4 ACSS1 CYBRD1 THNSL2 ENTREP1 HEXD SNX25 ECHDC2 SLC22A23 EFCC1 MGAT3 DDX17 PPP1R14C MPZL2 MPP7 CDK18 DGCR2 VSIG2 EMP2 ZDHHC11B NDNF MT-ND6 C16orf89 MID1IP1 SLC46A2
NOD1 CLIC5 LRRC36 SH3YL1 PRKAR1A IRF2BP2 AGR3 KIAA0319L CYS1 ZNF385B SYT15 ASAH1 ARGLU1 PFKFB2 PHF2 NFIX CADPS2 HMGN3 ZMAT1 NUDT16 TAPT1 EVPL ACSL5 SHE SLC25A27
NTN4 CYP4B1 MYO5C ADH1B CPNE2 INO80E SLC27A3 CFI PID1 MLLT6 CD302 ZBTB22 CABLES1 PTPN13 USP54 CAMSAP3 DAAM2 SLC10A2 DOCK9 PROS1 F11R HOPX NUMA1 CDKL2 RHOB
RERE CAT ARHGAP44 CNOT12 CTNNBIP1 MYO1D GPRC5C NR3C2 NHSL1 EPB41L5 CST3 NHERF2 HSPA12B GPBP1L1 NRBP2 TMEM164 LTBP4 IL6R MBD6 FOXJ1 DYNLL2 FAM20A ETV1 SH2B1 ITPR3
